Organism: Mus musculus
Source: Gene Ontology annotations
Aspect: molecular function
Evidence codes: IBA biological aspect of ancestor; IEA electronic annotation; ISO sequence orthology

Genes annotated directly (1):
- Gmps (guanine monophosphate synthetase): enables, IEA; ISO; IBA

GO term: GMP synthase activity
Catalysis of the reaction: ATP + XMP + NH4+ = AMP + diphosphate + GMP + 2H+.
Identifier: GO:0003921
Parent terms: is a ligase activity, forming carbon-nitrogen bonds; part of GMP synthase (glutamine-hydrolyzing) activity
